Gene set: HP_OCULAR_PAIN
Species: Homo sapiens
Database: MSigDB 2026.2.Hs, Human Phenotype Ontology
Description: Ocular pain. An unpleasant sensation characterized by physical discomfort (such as pricking, throbbing, or aching) localized to the eye. []
Exact source: HP:0200026

Members (16):
AGBL1, CHST6, COL17A1, COL8A2, CTNS, GNAQ, GRHL2, OVOL2, SCN9A, SLC39A14, SLC4A11, TACSTD2, TCF4, TGFBI, VSX1, ZEB1
